Organism: Rattus norvegicus
Source: Gene Ontology annotations
Aspect: cellular component
Evidence codes: IBA biological aspect of ancestor; IDA direct assay; IEA electronic annotation; ISO sequence orthology; ISS sequence or structural similarity; TAS traceable author statement

Genes annotated directly (14):
- Mlh1 (mutL homolog 1): located in, IDA PMID:16968740; IEA; ISO
- Fkbp6 (FKBP prolyl isomerase family member 6): located in, ISS; ISO
- Syce1l: is active in, IBA | located in, IEA
- Smc1a (structural maintenance of chromosomes 1A): located in, IDA PMID:10652260
- Sycp1: located in, IDA PMID:16968740; IDA PMID:8660935; IEA; ISO
- Smc3 (structural maintenance of chromosomes 3): located in, IDA PMID:10652260; IEA
- Hormad2 (HORMA domain containing 2): is active in, IBA | located in, IEA; ISO
- Sycp2: located in, IDA PMID:9592139; ISO
- P3h4 (prolyl 3-hydroxylase family member 4): located in, IDA PMID:1363622
- Rnf212b (ring finger protein 212B): is active in, IBA | located in, IEA; ISO
- Hormad1 (HORMA domain containing 1): is active in, IBA | located in, IEA; ISO
- Sycp3: is active in, IBA | located in, ISO
- Syce1: is active in, IBA | located in, IDA PMID:16968740; IEA
- Stag3 (STAG3 cohesin complex component): located in, TAS PMID:11599053; IEA; ISO

Genes annotated directly: located in, ISO (7):
- Incenp (inner centromere protein)
- Lig3 (DNA ligase 3)
- Mlh3 (mutL homolog 3)
- Msh5 (mutS homolog 5)
- Plk1 (polo-like kinase 1)
- Tex11 (testis expressed 11)
- Tex12 (testis expressed 12)

Genes annotated directly: located in, IEA; ISO (8):
Rec8, Msh4, Wapl, Hspa2, Smc1b, Rnf212, Syn1, Ccnb1ip1

Genes annotated directly: is active in, IBA (8):
- 3830403N18Rikl (RIKEN cDNA 3830403N18 gene like)
- Fam9b (family with sequence similarity 9, member B)
- LOC100911047 (X-linked lymphocyte-regulated protein 3A-like)
- LOC134484028 (X-linked lymphocyte-regulated protein 3A-like)
- LOC134484030 (X-linked lymphocyte-regulated protein 5C-like)
- Sycp3l2
- Xlr3a (X-linked lymphocyte-regulated 3A)
- Xlr4a (X-linked lymphocyte-regulated 4A)

Further genes annotated to more specific terms (13):
Blm, Brca1, Brca2, Dmc1, Kash5, Mei4, Rad21l1, Rad51, Rpa1, Six6os1, Syce2, Syce3, Sycp2l

GO term: synaptonemal complex
A proteinaceous scaffold found between homologous chromosomes during meiosis. It consists of 2 lateral elements and a central element, all running parallel to each other. Transverse filaments connect the lateral elements to the central element.
Identifier: GO:0000795
Parent terms: is a synaptonemal structure
Child terms with annotated genes: lateral element (18); central element (8); transverse filament (3)
